Organism: Homo sapiens
Source: miEAA, GO Annotations indirect mature

microRNAs (155):
hsa-miR-1-3p, hsa-miR-10a-3p, hsa-miR-122-5p, hsa-miR-1224-3p, hsa-miR-1237-3p, hsa-miR-1248, hsa-miR-1257, hsa-miR-125a-3p, hsa-miR-125b-5p, hsa-miR-129-5p, hsa-miR-130a-5p, hsa-miR-135a-5p, hsa-miR-136-5p, hsa-miR-146a-5p, hsa-miR-146b-5p, hsa-miR-148b-3p, hsa-miR-15b-3p, hsa-miR-181c-5p, hsa-miR-185-5p, hsa-miR-192-5p, hsa-miR-193b-3p, hsa-miR-193b-5p, hsa-miR-197-3p, hsa-miR-199a-3p, hsa-miR-2115-5p,
hsa-miR-215-5p, hsa-miR-224-3p, hsa-miR-2276-5p, hsa-miR-2355-5p, hsa-miR-23a-3p, hsa-miR-23b-3p, hsa-miR-23c, hsa-miR-26a-5p, hsa-miR-26b-5p, hsa-miR-3121-3p, hsa-miR-3123, hsa-miR-3136-5p, hsa-miR-3140-3p, hsa-miR-3143, hsa-miR-3147, hsa-miR-3163, hsa-miR-3176, hsa-miR-3187-3p, hsa-miR-331-3p, hsa-miR-335-5p, hsa-miR-338-3p, hsa-miR-3529-3p, hsa-miR-3662, hsa-miR-3672, hsa-miR-3679-3p,
hsa-miR-3680-3p, hsa-miR-3688-3p, hsa-miR-377-3p, hsa-miR-383-3p, hsa-miR-3913-3p, hsa-miR-3922-3p, hsa-miR-3925-5p, hsa-miR-3977, hsa-miR-4257, hsa-miR-4273, hsa-miR-4286, hsa-miR-4306, hsa-miR-4307, hsa-miR-4425, hsa-miR-4435, hsa-miR-4439, hsa-miR-4469, hsa-miR-4477a, hsa-miR-4487, hsa-miR-450b-5p, hsa-miR-4524a-3p, hsa-miR-4530, hsa-miR-4644, hsa-miR-4659a-5p, hsa-miR-4659b-5p,
hsa-miR-4668-3p, hsa-miR-4677-5p, hsa-miR-4701-5p, hsa-miR-4709-3p, hsa-miR-4716-5p, hsa-miR-4732-5p, hsa-miR-4776-3p, hsa-miR-4778-3p, hsa-miR-4781-3p, hsa-miR-487a-5p, hsa-miR-487b-5p, hsa-miR-489-3p, hsa-miR-491-3p, hsa-miR-493-5p, hsa-miR-5009-3p, hsa-miR-500a-5p, hsa-miR-501-5p, hsa-miR-507, hsa-miR-5093, hsa-miR-515-5p, hsa-miR-516a-3p, hsa-miR-516b-3p, hsa-miR-5192, hsa-miR-519e-5p, hsa-miR-520g-3p,
hsa-miR-520h, hsa-miR-526b-5p, hsa-miR-548a-3p, hsa-miR-548aa, hsa-miR-548ac, hsa-miR-548ae-3p, hsa-miR-548ah-3p, hsa-miR-548aj-3p, hsa-miR-548am-3p, hsa-miR-548ap-3p, hsa-miR-548aq-3p, hsa-miR-548ar-3p, hsa-miR-548az-3p, hsa-miR-548az-5p, hsa-miR-548bb-3p, hsa-miR-548c-3p, hsa-miR-548d-3p, hsa-miR-548e-3p, hsa-miR-548f-3p, hsa-miR-548h-3p, hsa-miR-548j-3p, hsa-miR-548s, hsa-miR-548t-3p, hsa-miR-548t-5p, hsa-miR-548x-3p,
hsa-miR-548z, hsa-miR-552-3p, hsa-miR-557, hsa-miR-5571-5p, hsa-miR-5584-5p, hsa-miR-5586-5p, hsa-miR-5590-5p, hsa-miR-5701, hsa-miR-588, hsa-miR-595, hsa-miR-615-3p, hsa-miR-642a-5p, hsa-miR-664a-3p, hsa-miR-6732-5p, hsa-miR-6739-3p, hsa-miR-6758-5p, hsa-miR-6832-5p, hsa-miR-6847-5p, hsa-miR-6856-5p, hsa-miR-6864-3p, hsa-miR-6868-3p, hsa-miR-6873-5p, hsa-miR-6885-3p, hsa-miR-6892-3p, hsa-miR-7153-5p,
hsa-miR-7156-5p, hsa-miR-7162-5p, hsa-miR-769-5p, hsa-miR-8485, hsa-miR-943

microRNA set: oligosaccharide metabolic process (GO:0009311)
